Organism: Homo sapiens
Source: Human Reference Atlas ASCT+B tables
Organ: spinal cord
References: https://doi.org/10.1016/j.neuron.2023.01.007

Gene markers (3):
NMUR2, PDE11A, TAC1

Cell type: Dorsal Excitatory Neuron 7, spinal cord
Located in: lumbar spinal cord dorsal horn
